microRNA set: GO0045171 intercellular bridge
Species: Homo sapiens
Database: miEAA, miRWalk GO mature

microRNAs (25):
- hsa-miR-103a-3p
- hsa-miR-106b-5p
- hsa-miR-1229-3p
- hsa-miR-125a-5p
- hsa-miR-155-5p
- hsa-miR-16-5p
- hsa-miR-192-5p
- hsa-miR-193b-3p
- hsa-miR-215-5p
- hsa-miR-222-3p
- hsa-miR-24-3p
- hsa-miR-25-3p
- hsa-miR-26b-5p
- hsa-miR-27a-3p
- hsa-miR-30a-5p
- hsa-miR-30b-5p
- hsa-miR-30d-5p
- hsa-miR-30e-5p
- hsa-miR-331-3p
- hsa-miR-373-3p
- hsa-miR-424-5p
- hsa-miR-484
- hsa-miR-615-3p
- hsa-miR-760
- hsa-miR-9-5p
